Set: Asymptomatic Bacteriuria
Species: Homo sapiens
Database: Harmonizome dataset DisGeNET Gene-Disease Associations
Link: https://www.disgenet.org/browser/0/1/0/C0262380
Set type: disease
Association: gene-disease associations curated from genetic association studies
Measurement: genetic association by data aggregation from genome-wide association and other genetic association studies

Genes (23):
TLR2, CXCR1, TIRAP, TUSC2, REG3A, IL6, PDAP1, RNASE7, CXCL8, SIGIRR, TLR4, ASAP1, DDX41, CCL2, ACP3, ALAS2, PAPOLA, IRF3, MTPAP, ARSB, ASAP2, AMBP, MRPS30
